Organism: Homo sapiens
Source: miEAA, miRWalk Organs mature

microRNAs (15):
hsa-miR-137-3p, hsa-miR-146a-5p, hsa-miR-155-5p, hsa-miR-195-5p, hsa-miR-196a-5p, hsa-miR-21-5p, hsa-miR-218-5p, hsa-miR-221-3p, hsa-miR-222-3p, hsa-miR-223-3p, hsa-miR-25-3p, hsa-miR-34b-3p, hsa-miR-34c-5p, hsa-miR-365a-3p, hsa-miR-630

microRNA set: Mucous Membrane
